# neurological system process

Organism: Homo sapiens
Source: Harmonizome dataset GO Biological Process Annotations 2015
Set type: biological process

A organ system process carried out by any of the organs or tissues of neurological system. (Gene Ontology, GO_0050877)

Genes (819):
KCNJ10, TIMM8B, IMPG2, FOXS1, ZNF513, AGTPBP1, NRL, ADCY5, NXNL2, RIC8A, FGF13, TYR, KCNIP3, OR8D2, APBB1, OR1D5, KCNA2, GALR2, EPHB2, DBI, SORCS3, PRKAR2B, CHRM3, NTRK2, TH,
NR4A3, NR2E1, ADCYAP1, TULP2, RS1, GALR3, SFRP5, OR14A16, RGS14, IGF2, NAV2, IAPP, ATP6V0A4, GPR155, PRKAR1B, PDE6B, CHRNA10, CNR1, KCNA1, AARS1, SCN10A, ALDH1A3, ATP1A3, APLP2, RAX2,
GABRR2, RRH, OR6B3, HERC1, PTCHD1, ROM1, PAIP2, PRRT2, OPRL1, PRKCG, LCN1, LUM, OR5AP2, PPP1R1B, TMPRSS3, DLG2, SLC1A3, CPEB3, ADRA1B, OR5B2, TLX3, GRM1, OR8A1, HTR4, RBFOX1,
OR6A2, HOXB8, GRM7, OR10Q1, SHANK1, FGF12, GSDME, LOXHD1, RDH5, OR14J1, HOXA1, IFT20, CRYBA1, SCN3B, OR52B4, ADRB1, SCNN1G, GLRA1, S1PR1, CDH1, AOC2, OR5AC2, OR5AS1, OR1E2, OR5P2,
OXTR, LHX8, TRPM8, FOXB1, HRAS, EYA4, TTC8, SLC52A3, NRCAM, PDCL, OR5M8, TACSTD2, PNOC, KIT, OR5K2, POU4F2, TECTA, CHRNB2, POU4F3, DHRS3, RBP3, NGF, LAMB2, FOS, OR7A5,
ADCY3, VSX2, AGTR2, RPE65, OR2S2, CRYBB3, EDNRA, OTOG, WHRN, DNAJC19, OR51M1, THRB, RHO, PHOX2B, OR5AN1, OR51B4, GPR52, PAFAH1B1, BBS2, TRPV1, CHRND, ASIC2, EPAS1, OR5F1, MDK,
RABGGTA, HMCN1, OR5K3, ATP8A1, CHRM5, MC1R, SHROOM4, RASGRF1, TRPM3, OPN5, TMPRSS11E, SLC45A2, LRRN4, OPRK1, OMP, GPR21, CDH23, PROK2, MYO6, PAX6, OR5I1, TACR1, CRH, PDE4D, NIPBL,
JPH4, TAS1R1, ARR3, OR5A1, MAPK1, AMPH, SPTBN4, CHL1, OR4D1, RIN1, HIF1A, KRAS, COL4A3, RPGRIP1, RIMS1, TAC1, TAS2R60, RLBP1, NRXN2, GABRB3, OR11L1, CACNG2, PDE4A, EIF4EBP2, OR5B12,
CRHR1, SIX3, NYX, OR8U1, ZNF385A, MKKS, TAS2R5, PRR4, OR2M4, CNTN5, PKD1L3, OPA3, FZD9, BBS9, SLC6A4, CHST10, DRD5, OR5AU1, CRTC1, SRF, COL11A2, HOXC10, C5AR1, ITPR3, WNT10B,
OR8G1, KCNQ4, SNAI2, USH2A, GUCA1C, RAX, OR8J1, PENK, ADCY1, EML2, GLP1R, OR10J1, DRD3, DGCR2, TSHZ3, FOXP2, SIX6, OTOF, OR1Q1, OR51B6, TAS1R2, ATXN1, MUSK, FAM161A, CHRNA9,
PGAP1, OR5M1, ITGA8, GSX2, NLGN3, DLL4, MYH14, NPAS1, GIGYF2, PLA2G6, VLDLR, CACNB4, OR5M11, SPATA7, CASP3, BDNF, VIP, CTNS, ADRA2A, RETREG1, RDH10, OR8H2, IL1RN, GNAT1, GPR88,
SOX2, NR2E3, OAT, CNTNAP2, FEN1, LRTOMT, CBR3, NPY1R, NLGN2, SLURP1, NPAS3, P2RX4, ICAM1, MME, NRAS, ATXN7, SPART, KCNAB1, HTR2A, PDE8B, HPN, ST3GAL4, LRAT, ATP6V1B1, CRYBA4,
EDNRB, TAS2R4, OR8H3, OR8D4, NF1, PKD2L1, GPRASP3, UNC119, OR5K4, TNR, LHFPL5, CRYGB, MECP2, OPA1, OR9Q2, OCLM, VAX2, PTPRZ1, GPR161, TACR2, CEACAM16, BBS5, PNKD, RP2, CLCN1,
KCNQ2, PAX2, P2RX7, CNTN2, OR5H6, OR5AR1, OR1C1, GRIN2C, PPP3CB, SAG, PDE6D, CABP4, HMGCR, SLC24A4, GNB1, GJA8, CAMK4, OBP2B, MYO3A, SLC26A4, JAKMIP1, CHRNA1, EDN1, CRYBB1, KCNJ11,
CLIC5, TPRN, TAAR6, PDE6G, TMIE, CNGB3, ABL2, FXN, GPR179, OR3A2, TFAP2A, AQP4, COMT, OR9I1, ATP8A2, OR14C36, CTNND2, MAPK8IP2, ABCC6, OTOA, CYFIP1, PJA2, SERPINB6, GJB4, PDE6C,
GJB3, TAAR8, SLC24A2, PRNP, CRHBP, OR5A2, OR10A3, AMFR, GJA3, PAK5, ESPN, GRM5, TIMM9, OR8K5, TIMM10, ALOXE3, OR5D14, RD3, EYA3, CNR2, GAA, COL11A1, OR5P3, TRPM5, ARL6,
LRIG1, ABCA7, HTR6, CRYM, GUCA1B, CNGB1, ZNF354A, ADCY8, BARHL1, GRM4, SLC12A5, ASIC3, CLN3, PSEN2, CLDN19, OR52A5, BEST2, IGDCC3, DCDC2, OR6Q1, NDN, S100B, POMK, OPN4, OR52A1,
BCR, TMC2, DBH, RPS6KA2, SHANK2, CDKN1B, TNNI3, OR5H15, IL12B, CRYGA, RP1, TJP1, PTEN, SLC6A3, CRX, OR5D13, NTAN1, HLA-DRA, HTT, TPP1, PRCD, CNTNAP1, SCN8A, OR51I2, RBFOX2,
OPN1SW, PTGS2, OR14I1, IRX5, ATXN2, MAP1A, CRYGC, NLGN4X, GPR143, UBR3, NTRK1, OR5L2, OR8I2, RCAN2, OR5L1, CHRNB1, HOXD1, CYP1B1, PJVK, RGS16, HMX3, ATP1A2, RABGGTB, OR5K1, KIFC3,
JPH3, MAGT1, OR51V1, LRIG2, ASIC1, TUB, COCH, NLGN1, DOP1B, EFEMP1, HRH3, OR6C3, GFY, RPGR, NMU, EGR1, NLGN4Y, OR8U3, AFF2, CDKN2D, CACNA1C, USH1C, OR6P1, CHRM4, OBP2A,
SLC6A1, GRIA1, AAAS, TBL1X, PLCB2, GABRB2, KPTN, GRK1, VDAC1, CHD7, BTG2, RGS9, PBX3, OPRM1, OR8B3, OR13A1, TMC1, JAM3, REEP2, GJB2, SHC3, MYO3B, TCF15, P2RX3, OR5H14,
RPL38, NTSR2, GLRB, TAS1R3, ABL1, PDC, WDR1, CLN8, TSPEAR, NQO2, OR51I1, NOB1, P2RX2, SOX14, TAS2R3, SYNGAP1, OR8B8, CEMIP, GRIN2A, ITGB1, GNAT2, TUSC3, ADORA1, BCHE, MAPK3,
HOXD10, NDP, CACNG4, RAC3, TIMP3, SLC12A2, WDR36, LCE1D, GTF2A1L, OR5W2, GRIN1, ITGA3, MYO7A, HPS1, DRD4, PCDH15, FAM107B, GNAS, ATAD1, MYO15A, MEF2C, PDE6A, PTN, OR10A5, CRYZ,
GJC1, AQP1, UCHL1, CRYBB2, POU4F1, OR8B2, CACNA1D, CNNM4, CDH3, OR9G4, OR5M3, POU6F2, OR5H2, CNGA1, CAMK2B, CLN6, EYA1, OR6C2, BEST1, BBS4, BLOC1S4, CHRM2, FZD4, MYH10, KCNK4,
HRH1, VSX1, KCNQ1, B3GNT2, CRYGD, TAAR1, NCAM2, NDUFB9, PCARE, TRPM1, STRA6, WFS1, FSCN2, OPRD1, FGF14, RP9, OR5C1, OR1D2, OR5B3, GMFB, WDR19, SCN1A, ATG7, JUN, HEXB,
GCH1, OR5B17, RGR, GUCY2D, OR5M9, CLRN1, ZIC2, APP, OTOS, OTOR, THRA, CHRM1, OR52D1, MYO9A, GABRA5, KLK8, POU3F4, OR5B21, OR8J3, TANC1, RDH8, EGR2, ATP8B1, COL1A1, OR2D2,
TAS2R20, IMPG1, GPX1, PDE1B, NKX6-2, PRPH2, TBX18, GBX1, OR9K2, FOSL1, ABLIM1, ARC, P2RY1, RELN, GPI, FGFR1, CACNA1F, PDE6H, OR8K3, OR10W1, OR9Q1, GNAL, TULP1, RCVRN, GRM8,
CCKBR, TRPA1, NTF4, ABR, SLC11A2, CHM, DEAF1, ITGA5, NRXN1, MIP, ADGRV1, CDK5, SGK1, NRXN3, RPS6KB1, SLC17A7, COL18A1, SCT, OR10V1, PRKN, PPT1, FKBP1B, GNAT3, LAMC3, TGFBI,
TIMM13, UCN, SCN1B, SLITRK6, NETO1, OR5D16, DMRT3, OR8B12, DIAPH1, SLC24A1, CNGA3, MRGPRX2, CREB1, SOBP, TAAR2, ATP2B2, PAX3, KERA, DRD2, COL2A1, SLC26A5, DLG4, BRAF, SCNN1A, GRIN2D,
SIX1, OR1E1, CHMP2B, ALDH7A1, GIP, OR5M10, MYO1A, CYP4V2, FBXO11, NBN, SPRY2, NPS, SERPINF1, KCNE1, OR8B4, AXIN1, PPEF2, GM2A, RDH12, MYO5A, CUX2, EGFR, BBS10, PSEN1, GRXCR1,
NEFL, DRGX, OR8K1, LHCGR, SHANK3, GRIN2B, OR5J2, GJC3, OR5D18, OR51B5, GJB6, SLC1A4, NFASC, RIPOR2, SCNN1D, EI24, CNGA2, OR5H1, SCNN1B, CNGA4, BBS1, CHRNA4, SLC17A8, BTBD9, STRC,
ADORA2A, USH1G, CACNA1A, GRK7, KRT12, BFSP2, BDKRB1, RAB3A, OR5AK2, NIPSNAP1, NEUROD2, OR6B2, OR8D1, CACNB2, GNG13, LEF1, MARVELD2, OR8H1, PITPNA, BBS7, CALB1, TBX1, DRD1, PLK2, OXT,
PLCB1, GUCA1A, FZD2, TRPV2, FYN, CALHM1, PRKCZ, HRH2, GJD2, HRH4, SRRM4, SOD1, GUCY2F, AIPL1, IFNG, ADAM2, GLS, TMOD2, ABCA4

Link: http://amigo.geneontology.org/amigo/term/GO:0050877
